# TG(18:2(9Z,12Z)/22:4(7Z,10Z,13Z,16Z)/20:4(5Z,8Z,11Z,14Z))

Organism: Homo sapiens
Source: Harmonizome dataset HMDB Metabolites of Enzymes
Set type: metabolite
Association: protein-metabolite associations by manual literature curation
Measurement: association by literature curation

Genes (34):
APOE, MGLL, PNPLA4, PNLIPRP1, CPT2, SLC27A1, LIPE, P4HB, APOA4, CETP, CES1, MOGAT3, PNPLA3, CPT1A, LIPG, MOGAT2, PNLIP, DGAT1, APOA5, DGAT2, LPL, LIPF, PLB1, PNLIPRP2, APOC3,
MTTP, CEL, APOB, LIPA, CD36, CPT1B, MOGAT1, APOA1, LIPC

Link: http://www.hmdb.ca/metabolites/HMDB52715
